Hajdu-Cheney syndrome
Caenorhabditis elegans, Alliance of Genome Resources disease annotations

A bone disease characterized by short stature, coarse and dysmorphic facies, bowing of the long bones, and vertebral anomalies that has material basis in heterozygous mutation in the NOTCH2 gene on chromosome 1p12.

Identifier: DOID:2736
Synonyms: acroosteolysis with osteoporosis and changes in skull and mandible; arthrodentoosteodysplasia; arthrodentoosteodysplasias; Cheney syndrome; HJCYS; multicentric osteolyses
Parent terms: is a autosomal dominant disease; is a syndrome; is a Acro-Osteolysis; is a Musculoskeletal Abnormalities
Evidence codes: IEA electronic annotation

Associated genes (2):
- glp-1 (glp-1/Notch intracellular domain): implicated via orthology, IEA based on NOTCH2 (Hsa), Notch2 (Mmu)
- lin-12 (lin-12/Notch intracellular domain): implicated via orthology, IEA based on NOTCH2 (Hsa), Notch2 (Mmu)
